microRNA set: NONHSAG003131
Species: Homo sapiens
Database: miEAA, NPInter precursor

microRNAs (1):
hsa-mir-6838
